Organism: Mus musculus
Source: Enrichr library MGI Mammalian Phenotype Level 4 2024
Set type: genes associated with a phenotype
Resource: http://www.informatics.jax.org/

Genes (36):
Abcc9, Ager, Apex1, Apoe, Bmal1, Cacnb3, Cd44, Csrp2, Efemp2, Esr2, F3, Fbln5, Foxe3, Gja1, Hhipl1, Hmox1, Irag1, Kcna5, Kcnj8, Kcnk6, Kcnmb1, Klf5, Lmna, Map3k1, Mmp2,
Mmp9, Myh11, Ncf1, Prkg1, Slc4a7, Sorl1, Tfap2b, Tgfb1i1, Tlr3, Trpc6, Zeb1

Gene set: Abnormal Vascular Smooth Muscle Physiology MP:0005595
